Phenotype: resistance to chemicals: increased (YW3548)
Species: Saccharomyces cerevisiae S288C
Database: Saccharomyces Genome Database phenotype annotations
Parent terms: is a resistance to chemicals: increased

Genes whose perturbation gives this phenotype (1):
- GPI10 (putative glycosylphosphatidylinositol-alpha 1,2 mannosyltransferase): overexpression, classical genetics PMID:9576863
